mandible
Homo sapiens, Harmonizome dataset TISSUES Text-mining Tissue Protein Expression Evidence Scores

1: The lower jaw of a vertebrate animal. 2: Either the upper or lower part of the beak in birds. (BRENDA Tissue and Enzyme Source Ontology, BTO_0001748)

Set type: tissue
Association: protein-tissue associations from automated text-mining of biomedical literature
Measurement: association by text-mining

Genes (384):
FANCL, BMP2, NOTCH1, NT5M, SH3BP2, TMEM54, ALPP, ALPG, ALPL, CTNNBIP1, SGO1, NANS, PTH, COPG1, BGLAP, ACP3, MSX1, BMP7, MUL1, BMP4, CDC73, ACAN, FDPS, RUNX2, KLHL4,
SPP1, PGRMC1, NCOA1, ERCC6, TNFRSF11B, PTHLH, AMELX, IHH, SOX9, PCNA, AOPEP, AMELY, MSX2, BARX1, PAX9, IGF1, RPS6KB2, EDARADD, AMBN, SP7, TGFB1, NAPG, DLX5, IBSP, CALCA,
FGF2, IMPA1, FGFR3, BGN, BCS1L, PERP, CKAP2, FGF8, DLX6, MNX1, MMP8, TNC, KIZ, NBPF1, FGFR1OP2, DSPP, ENO2, LRTM1, LMNA, MEPE, NF1, SPARC, TNFSF11, TRIP12, FN1,
PLCL1, TCOF1, HEBP1, SHH, SBDS, HM13, SOST, ODAPH, ZMPSTE24, FAM120A, BLOC1S4, CPXCR1, KAZALD1, TWSG1, ENAM, VCAN, CTSK, FGFR2, HAND2, COL1A1, GSC, PLCB4, MMP13, CD68, OMD,
ITGA2, OGN, MGAM, PRG4, PTER, SUN1, PITX2, SERPINB3, MYH8, MMD, COL2A1, FUZ, GNAI3, WRNIP1, LRP5, GNAS, AMTN, ERCC8, KRT14, KRT19, CNMD, NKX2-6, HBA2, PRRX1, KCTD11,
MGP, CRELD1, NOG, LCORL, CRISPLD2, MYH3, MMP1, PSG6, TMEM26, ESM1, F8, SPAG1, DCN, DLX3, CACNA2D3, DNAJB6, UPF3B, PRTG, TIMP1, WDR72, NUMB, TNKS, SOX5, VEGFB, TRIM47,
P3H2, MYH6, CD34, FOXI1, TUFT1, TP53, SOS1, KMT2A, NAT9, ALX4, WNT1, MMP3, DUX4L9, DUX4L4, CLCN7, SLC9B2, PTH1R, RPL21, COPA, LSS, PRKAR1A, PHF20, CPLX3, KCTD5, NCAPG,
SPRY3, IGF1R, SH3BP5, HPD, CROT, JAG2, CCN2, ZIC5, MMP9, FGF7, HTRA2, RPIA, PTGFRN, SMUG1, MID1, EIF4A3, HTR1E, PDGFB, LTBP3, FGFR1, PNN, GHR, TGFBR2, HBA1, MAF,
LHX6, LTBP2, VEGFA, ERC2, APBA3, DNAJA1, FMOD, FGF17, EXT1, NXT1, VPREB1, GPD1L, RIMS2, CAPZA1, PITX1, ADAMTS5, MKX, NFATC2IP, MYH1, FHL1, ADAMTS4, SLC4A4, KRT8, KLRC3, IGF2-AS,
PAPPA2, CCT5, EDA, MARS1, PRSS21, ITM2B, ANO1, ITM2A, KRT75, MATN1, DPP7, FGF1, PIGY, LAX1, SPRY2, SATB2, GLMN, HOXA2, GREM2, GLDN, CHST3, GDF5, UBE2V2, GALNT12, TNKS2,
HHAT, HOPX, PLP2, RNF7, DLX1, DPH1, TGFB3, TGFB2, CHURC1, ADIG, SCUBE1, COPB2, WIPF2, MMP2, MPG, RCE1, DEFB105B, TIMP3, ESR1, TBX22, SETD1A, IDUA, GPS2, CSN1S1, NUCLEOLIN,
PRG2, FZR1, SLURP1, NFATC1, TWIST1, COL10A1, ACVR1, IL1B, ZFAT, TGFA, INS, LIN9, USH1G, MMP20, SVIL, REG1B, BIN3, ATP2C1, NELL1, DNAJC15, PTCH1, SMAD2, TMX1, CADM1, SACK1H,
ACSL1, IGHG1, BICD1, VDR, NKX2-3, BMP3, EWSR1, KRT7, COL1A2, ALB, MEOX1, MRPL49, TNMD, CHD3, CALCR, MSTN, SPG7, HAND1, B4GALT5, IFNE, GSN, ADSL, OSTM1, ACP4, FMN2,
EDN1, TENM1, RAB4A, SERPINF2, LIF, ADAMTS1, PDLIM1, ODAM, CXCL14, SPON2, FGG, TNXA, TNXB, SYP, RSPO2, SUGP1, OPA1, EHD1, DDO, NGF, MRAP, UBA52, FXR2, STT3A, PER2,
GBA1, TWIST2, TGFBR1, SMCP, FGF13, ONECUT3, DLK1, APOC1, ESR2, NOTCH3, BMX, AQP3, DYNLT1, EGLN3, BIN1, P4HTM, UGDH, MCM8, NOTCH4, JUNB, HSP90AB1, DKK3, IL1A, ADAMTS3, GABRD,
DNPH1, NR2F6, TPR, GALNS, CCL15, MAP2K4, FXYD1, SPRY1, TGFBI
